histone H4K16 acetyltransferase activity
Xenopus tropicalis, Gene Ontology annotations

Catalysis of the reaction: acetyl-CoA + histone H4 L-lysine (position 16) = CoA + histone H4 N6-acetyl-L-lysine (position 16). This reaction represents the addition of an acetyl group to the lysine at position 16 of histone H4.

Identifier: GO:0046972
Synonyms: histone acetylase activity (H4-K16 specific); histone acetyltransferase activity (H4-K16 specific); histone lysine acetyltransferase activity (H4-K16 specific)
Parent terms: is a histone H4 acetyltransferase activity
Aspect: molecular function
Evidence codes: IBA biological aspect of ancestor; IEA electronic annotation

Genes annotated directly (2):
- kat8 (K(lysine) acetyltransferase 8): enables, IEA; IBA
- kat5 (K(lysine) acetyltransferase 5): enables, IBA
